Gene list: Regulation of DNA-templated DNA Replication (GO:0090329)
Species: Homo sapiens
Database: Enrichr library GO Biological Process 2026
Set type: genes annotated to a Gene Ontology biological process
Resource: http://www.geneontology.org/

Genes (28):
- AGER (advanced glycosylation end-product specific receptor)
- AICDA (activation induced cytidine deaminase)
- CDT1 (chromatin licensing and DNA replication factor 1)
- CUL2 (cullin 2)
- CUL4A (cullin 4A)
- CUL4B (cullin 4B)
- DDB1 (damage specific DNA binding protein 1)
- DTL (denticleless E3 ubiquitin protein ligase adapter)
- ELOB (elongin B)
- ELOC (elongin C)
- GMNC (geminin coiled-coil domain containing)
- GMNN (geminin DNA replication inhibitor)
- KAT7 (lysine acetyltransferase 7)
- LRR1 (leucine rich repeat protein 1)
- MCIDAS (multiciliate differentiation and DNA synthesis associated cell cycle protein)
- MCM2 (minichromosome maintenance complex component 2)
- MCM3 (minichromosome maintenance complex component 3)
- MCM4 (minichromosome maintenance complex component 4)
- MCM5 (minichromosome maintenance complex component 5)
- MCM6 (minichromosome maintenance complex component 6)
- MCM7 (minichromosome maintenance complex component 7)
- METTL4 (methyltransferase 4, N6-adenosine)
- NBN (nibrin)
- NUGGC (nuclear GTPase, germinal center associated)
- RBX1 (ring-box 1)
- TICRR (TOPBP1 interacting checkpoint and replication regulator)
- TIPIN (TIMELESS interacting protein)
- WRNIP1 (WRN helicase interacting protein 1)
